brachydactyly type A1
Rattus norvegicus, Rat Genome Database disease ontology annotations

A brachydactyly characterized by rudimentary or fused middle phalanges of all the digits and shortened proximal phalanges of the thumbs and big toes.

Identifier: DOID:0110964
Synonyms: BDA1; Farabee-Type Brachydactyly; SHORT STATURE WITH NONSPECIFIC SKELETAL ABNORMALITIES 2; SNSK2
Parent terms: is a brachydactyly; is a autosomal dominant disease; is a Short stature with nonspecific skeletal abnormalities
Child terms with annotated genes: brachydactyly type A1C (1); brachydactyly type A1D (1)
Evidence codes: ISO sequence orthology; ISS sequence or structural similarity

Genes annotated directly (3):
- Gdf5 (growth differentiation factor 5): ISO PMID:20683927
- Ihh (Indian hedgehog signaling molecule): ISO from CTD; ISO from OMIM; ISO from ClinVar PMID:11455389; 9 more
- Shh (sonic hedgehog signaling molecule): ISO PMID:15841179

Further genes annotated to more specific terms (1):
Bmpr1b
